inflammatory and toxic neuropathy
Homo sapiens, Alliance of Genome Resources disease annotations

A neuropathy that is caused by drug ingestion, drug or chemical abuse, or industrial chemical exposure from the workplace or the environment.

Identifier: DOID:2537
Parent terms: is a neuropathy
Child terms with annotated genes: alcoholic neuropathy (5); polyneuropathy due to drug (2)
Evidence codes: IEA electronic annotation

Associated genes (1):
- HTR2A (5-hydroxytryptamine receptor 2A): implicated via orthology, IEA based on Htr2a (Rno)

Further genes annotated to more specific terms (7):
- NR3C1 (nuclear receptor subfamily 3 group C member 1)
- IGF1R (insulin like growth factor 1 receptor)
- GRM5 (glutamate metabotropic receptor 5)
- ERCC6 (ERCC excision repair 6, chromatin remodeling factor)
- IGF1 (insulin like growth factor 1)
- IGF2 (insulin like growth factor 2)
- ERCC4 (ERCC excision repair 4, endonuclease catalytic subunit)
